Set: MP_ABNORMAL_T_HELPER_17_CELL_DIFFERENTIATION
Species: Mus musculus
Database: MSigDB 2026.2.Mm, Mammalian Phenotype Ontology
Description: atypical production of or inability to produce the CD4-positive, alpha-beta T cells with the phenotype RORgamma-t-positive that produces IL-17
Exact source: MP:0010221

Members (6):
- Ackr4 (atypical chemokine receptor 4)
- Map4k3 (mitogen-activated protein kinase kinase kinase kinase 3)
- Mir155 (microRNA 155)
- Rorc (RAR-related orphan receptor gamma)
- Slc1a5 (solute carrier family 1 (neutral amino acid transporter), member 5)
- Unc93b1 (unc-93 homolog B1, TLR signaling regulator)
